Compound: OXCARBAZEPINE
Species: Homo sapiens
Database: DSigDB
Evidence: approved drug, ChEMBL activity

Targets (1):
- VDR (vitamin D receptor): Potency 50118.7 nM
